Set: structures
Species: Homo sapiens
Database: Harmonizome dataset GeneRIF Biological Term Annotations
Set type: biological term
Association: gene-biological term associations from literature-supported statements describing functions of genes
Measurement: association by literature curation

Genes (1068):
ABCA3 ABCB1 ABCB6 ABCC1 ABCC2 ABCG2 ABL1 ACACB ACAT1 ACE ACE2 ACKR1 ACO1 ACP3 ACP5 ACP6 ACTN1 ACVR1 ADA ADA2 ADAMTS1 ADAMTS13 ADAMTS4 ADAMTS5 ADCY10
ADIPOQ ADORA2A ADRB1 ADRB2 AFP AGO2 AGRN AGT AHNAK AICDA AIM2 AKAP10 AKAP9 AKR1B1 AKR1C3 AKR1D1 ALB ALDH1B1 ALDH2 ALK ALKBH5 ALOX5AP AMD1 AMELX ANGPT1
ANGPT2 ANK1 ANKRD26 ANKS3 ANKS6 ANTXR2 ANXA11 ANXA7 APAF1 APBB1 APCS APEX1 APLF APOA1 APOB APOBEC3G APOE APP APPL1 AQP1 AQP4 ARF1 ARF6 ARFGEF2 ARG1
ARHGAP8 ARHGEF4 ARNT ARPC2 ARPC3 ARSA AS3MT ATAT1 ATG4B ATM ATOH7 ATP13A2 ATP6V0D1 ATP6V0D2 ATP6V1F ATP8A2 ATR ATXN3 ATXN7 ATXN7L3 AURKA B2M BACE1 BAG1 BARD1
BARX1 BAX BBS2 BBS4 BCHE BCL2 BCL2L11 BCL6 BDNF BHMT BIRC3 BLM BMP1 BMP4 BPTF BRCA1 BRCA2 BRD2 BRD4 BSG BST1 BTK C3 C4A C4B
C4BPA C9orf72 CA2 CA6 CALM1 CAMK1 CAMP CANX CAPN1 CAPN9 CARTPT CASP1 CASP3 CASP7 CAV1 CBX5 CCL20 CCL3 CCL4 CCN2 CD1A CD1D CD207 CD209 CD2AP
CD34 CD38 CD4 CD44 CD74 CD79B CD81 CD8A CDC20 CDC25C CDH1 CDH23 CDK2 CDKN1A CDNF CEACAM16 CELF1 CENPA CEP164 CERT1 CETN2 CFH CFL1 CFTR CGAS
CHAT CHEK1 CHEK2 CHGA CHMP2A CHMP3 CHTF18 CIB1 CIDEA CLCN5 CLDN7 CLEC4M CLIP1 CLN3 CLTA CNOT1 CNOT9 CNR1 CNR2 CNTNAP2 COCH COL12A1 COL14A1 COLEC12 COMT
COTL1 CP CPB2 CPSF3 CR2 CRABP2 CRBN CREBBP CRKL CRYAA CRYAB CSF1 CSK CSNK2A1 CSNK2A2 CSNK2B CST3 CSTB CTBP1 CTBP2 CTCF CTNNB1 CTNND2 CTSD CTSL
CUL3 CXADR CXCL12 CXCL8 CXCR4 CYB5B CYP11B2 CYP17A1 CYP19A1 CYP1B1 CYP2A13 CYP2C8 CYP2C9 CYP3A4 CYP51A1 DAB2 DAXX DBI DCK DCLRE1C DCN DCPS DCTN1 DCX DDB1
DDR1 DDX19B DDX39B DDX3X DDX6 DEFA1 DEFA5 DEFB1 DEFB103B DEFB4A DES DFFA DFFB DHFR DHX36 DHX9 DIAPH1 DICER1 DISC1 DKK1 DLG2 DNAJA1 DNAJB1 DNAJB12 DNAJB14
DNAJB4 DNM1 DOP1B DPF3 DPP4 DPP7 DPYSL3 DRD3 DSTN DYNC1H1 EBAG9 EEF1A1 EFNA1 EFNA2 EFNB2 EFNB3 EGF EGFL7 EGFR EGLN1 EHD1 EHD3 EIF2AK2 EIF4A1 EIF4A2
EIF4B EIF4E EIF4H ELANE ELF3 ELN EME1 EP300 EPAS1 EPHA1 EPHA3 EPS8 ERBB2 ERRFI1 ERVFRD-1 ESCO1 ESCO2 ESR1 ESR2 EXO1 EXOC7 EZR F11 F13A1 F2
F8 FAAP24 FABP6 FAN1 FANCD2 FANCI FANCM FAS FBN1 FBN2 FBXL3 FCAR FCER2 FCGRT FCHO2 FCN2 FCN3 FDFT1 FEN1 FERMT2 FES FGA FGF18 FGF19 FGF2
FGF3 FGFR1 FGFR2 FHL2 FKBP3 FKBP4 FKBP5 FLNA FLNB FLNC FMR1 FN1 FNBP1 FOLH1 FOLH1B FOXC1 FOXG1 FOXP1 FOXP2 FTH1 FTL FTMT FURIN FUS FUT1
FUT2 FXN FXYD1 FXYD2 FXYD3 FXYD5 GAR1 GARS1 GBP1 GCDH GCG GCK GFPT1 GFRA2 GGA1 GGA3 GGT2P GH1 GJB2 GKN1 GLA GLI3 GLRA1 GLTP GM2A
GNE GNPNAT1 GNRH2 GNRHR GOLGA2 GP1BA GP6 GPA33 GPR55 GPR85 GRB2 GRN GSKIP GSPT1 GSTA2 GSTA3 GSTO2 GSX2 GTF2A1 GTF2H2 GUCA2A GYPA GYS1 GZMH H2AB3
H2AX H3C15 HAMP HBA1 HBB HBEGF HBS1L HCK HECTD1 HEY1 HGF HHIP HIP1R HLA-A HLA-B HLA-E HLA-G HLCS HMGA2 HMGB1 HMGCL HMGCS1 HMGCS2 HMOX1 HMOX2
HNP1 HNRNPD HNRNPF HNRNPK HOXA1 HOXA9 HOXB6 HOXD13 HP HPSE HRAS HSD17B1 HSPA4 HSPB6 HSPG2 HTR1B HTR2A HTR3A HTR6 HTRA1 HVCN1 IAPP IBSP ICAM1 IDE
IDUA IER3 IFI16 IFIT1 IFIT5 IFNA1 IFNA2 IFNE IFNL3 IFNW1 IGF1 IGF1R IGF2 IGF2BP2 IGFBP1 IGFBP4 IGFBP5 IGLV@ IGSF8 IKBKB IL15 IL15RA IL17A IL17RA IL1A
IL1B IL22 IL22RA1 IL22RA2 IL23A IL33 IL37 IL6 IMPA2 IMPDH2 INS INSR IPO9 IRF3 ISL1 ITGA2 ITGA2B ITGA3 ITGAM ITGAV ITGB1 ITGB2 ITGB3 JAG1 JAK3
JUND KAT2B KCNC4 KCNE1 KCNH2 KCNK10 KCNK4 KCNMA1 KCNQ1 KCNQ5 KDM4A KDM6B KDM8 KDR KEAP1 KIF1A KISS1 KLF4 KLHDC1 KLHL11 KLK7 KMT2A KRIT1 LANCL1 LARP7
LARS1 LCK LCMT1 LCMT2 LDB1 LDLR LGALS3 LHX3 LILRB1 LILRB2 LIMA1 LINGO1 LMNB1 LPA LRP5 LRP6 LRRFIP1 LRRK2 LSS LTB4R LTBR LTC4S LY96 LYN LYVE1
LYZ MALAT1 MANF MAP1LC3A MAP1LC3B MAP2K1 MAP2K2 MAP2K4 MAPK1 MAPK14 MAPKAP1 MAPKAPK2 MAPRE2 MAPT MATN3 MAX MB MBD4 MBNL2 MCL1 MCPH1 MCU MDC1 MDM2 MDM4
MECP2 MEIS2 MEN1 MFRP MGAM MIA MID1 MIR21 MIR210 MIR379 MIR9-2 MIR9-3 MMAA MMP1 MMP14 MMP2 MMP3 MMP7 MMUT MOV10 MPG MPPED2 MRE11 MSTN MTERF1
MTM1 MTOR MUC1 MUC5AC MUS81 MX1 MXD1 MYC MYCN MYH7 MYO3A MYO5A MYO5B MYO5C MYO6 NABP1 NABP2 NACC1 NAIP NAP1L1 NBN NCAM1 NCAM2 NCK1 NCK2
NEAT1 NEDD8 NEU2 NEWENTRY NF1 NF2 NFASC NFKBIZ NODAL NOS2 NOS3 NOTCH2 NPC1 NPHP1 NPHP4 NPY NR1H2 NR1I2 NR2E1 NR3C1 NR3C2 NT5C2 NT5E NT5M NTF3
NTN4 NTRK1 NTRK2 NUCLEOLIN NUDT1 NUDT21 NUDT9 NUP107 NUP133 NUP98 OBP2A OBSCN OCLN OGT OLR1 OPRM1 OPTN ORC1 ORC2 ORM2 OTOGL OTULIN P2RY12 PABPC1 PACS1
PAFAH1B1 PAG1 PAH PAK1 PALB2 PALLD PANK1 PANK2 PANK3 PANX1 PAQR8 PARN PC PCBP2 PCDH15 PCNA PCTP PDCD10 PDCD6IP PDE2A PDE4D PDE5A PDE6G PDE8A PDGFA
PDGFB PDIA2 PDK2 PDK4 PDLIM2 PDPN PGR PHF2 PHF20 PIAS2 PIEZO1 PIF1 PIM1 PKD1 PKD1L2 PKD1L3 PKM PLAU PLAUR PLEKHA7 PLK1 PLP1 PLPP3 PLXNB1 PLXNC1
PML PNKP PNLIP PNMT PNP POC5 POLA1 POLB POLG POLH POLI POLL POLR1A POLR3A POLR3B POSTN POT1 PPARA PPARG PPIA PPIB PPP1CC PRDX3 PRDX4 PRDX5
PRELID1 PREP PRF1 PRG4 PRKAA1 PRKACA PRKAR2A PRKCI PRKDC PRKG1 PRNP PRPF8 PRSS8 PRTN3 PSEN1 PSEN2 PSME3 PSPH PTBP1 PTGDS PTGFRN PTH PTK2 PTN PTPA
PTPN1 PTPN11 PTPN13 PTPN5 PTPN7 PTPRA PTPRC PTPRD PTPRE PTPRF PTPRM PTPRR PTPRS PUM1 PXN RAB1A RAB27A RAB28 RAB43 RAB5A RAB8A RAD23A RAD23B RAD51 RAD51AP1
RAD54L RAN RANBP3 RARS1 RBBP8 RBM10 RBM14 RBP2 RECQL5 RELN REN RET REV1 RFC1 RHPN2 RIF1 RIGI RMI1 RMI2 RNASEH1 RNASEL ROBO1 ROBO4 ROCK1 RORC
RPS6KA1 RPS6KB1 RPS6KC1 RRM1 RRM2 RSPO1 RUVBL1 RUVBL2 RXRA S100A12 S100A13 S100A5 S100A7 S100A9 S1PR1 SAA1 SAE1 SCARB2 SCD SCN4A SCN5A SCPEP1 SEH1L SEMA4D SEMA7A
SENP8 SEPTIN12 SEPTIN2 SEPTIN6 SEPTIN7 SERPINA1 SERPINA6 SERPINB1 SERPINB2 SERPIND1 SERPINE1 SERPINE2 SERPINF1 SETD7 SETX SGTA SH2D1A SHBG SIGLEC7 SIRT5 SLAMF1 SLC12A7 SLC26A5 SLC2A4 SLC4A1
SLC6A1 SLC6A4 SLIT2 SLX4 SMAD4 SMARCA4 SMARCA5 SMN1 SMNDC1 SNCA SOD1 SOST SPAST SPATA18 SPHK1 SPINK1 SPINT1 SQSTM1 SRC SRP19 SRP68 SSBP1 ST14 STAMBP STAT3
STING1 STK24 STX11 STX5 SULT1A1 SULT1A2 SULT1B1 SULT1C2 SUMO1 SUN2 SVIP SYCE2 SYK SYNE1 SYNE2 SYNM SYTL2 SYVN1 TAB2 TAMALIN TARBP2 TARDBP TBC1D1 TBC1D14 TBC1D22A
TBC1D4 TBP TBX5 TCF7L2 TDP1 TECTA TECTB TERC TERF1 TERF2 TERT TEX12 TF TFF3 TFPI TGFA TGFB1 TGFB3 TGFBR1 TGOLN2 TH THBS1 THRB TIMD4 TIRAP
TJP1 TK1 TLL1 TLL2 TLR1 TLR3 TLR4 TLR6 TLR8 TLX1 TMEM100 TMOD1 TMPO TNF TNFSF13 TNFSF14 TNK2 TNKS2 TNPO1 TOP2A TOP2B TOR1B TP53 TP53BP1 TP63
TP73 TPI1 TPM2 TPSAB1 TRAF1 TRAF2 TRAF6 TRB TREX1 TRIM21 TRIM28 TRIM5 TRIM63 TRPM2 TRPM7 TRPM8 TRPV4 TSHR TTN TTR TUBA1A TWIST1 TXN TYK2 TYMP
TYMS UBA2 UBE2D3 UBE2G2 UBE2L3 UBE2N UBE4B UBL4A UCHL5 UMOD UNC119 UNC5B UPP1 USH1C USP4 USP5 VASP VCL VCP VDAC1 VEGFA VHL VPS35 VTN VWA1
VWF WASL WDFY2 WDR5 WNT5A WRAP53 WRN WT1 WWC1 XCL1 XIAP XIRP1 XPO1 YAP1 ZEB2 ZFP36L1 ZMYM2 ZYX
